Organism: Drosophila melanogaster
Source: Alliance of Genome Resources curated wild-type expression

Genes expressed here (8):
- cato (cousin of atonal): (embryonic stage 11, RNA in situ); (embryonic stage 12, RNA in situ)
- IFT46 (Intraflagellar transport 46): (embryonic stage 11, RNA in situ); (embryonic stage 12, RNA in situ)
- janA (janus A): (embryonic stage 12, RNA in situ); (embryonic stage 11, RNA in situ)
- sano (serrano): (embryonic stage 12, RNA in situ); (embryonic stage 11, RNA in situ)
- sens (senseless): (embryonic stage 12, RNA in situ); (embryonic stage 11, RNA in situ)
- seq (sequoia): (embryonic stage 11, RNA in situ); (embryonic stage 12, RNA in situ)
- Sox15 (Sox box protein 15): (embryonic stage 12, RNA in situ); (embryonic stage 11, RNA in situ)
- sv (shaven): (embryonic stage 14, RNA in situ) PMID:12702651; (embryonic stage 14, immunohistochemistry) PMID:12702651; 2 more

Structure: posterior pharyngeal sense organ primordium
Primordium of the late extended germ band and closure stage embryo that will give rise to the posterior pharyngeal sense organ.
Identifier: FBbt:00016001
Synonyms: hypopharyngeal sense organ primordium; P3 HySens
Parent terms: is a developing embryonic structure; is a primordium; is a anterior ectoderm derivative; part of late extended germ band embryo; part of dorsal closure embryo
